GO term: surfactant homeostasis
Species: Gallus gallus
Database: Gene Ontology annotations
Description: Any process involved in the maintenance of a steady-state level of a surface-active agent that maintains the surface tension of a liquid.
Identifier: GO:0043129
Parent terms: is a multicellular organismal-level chemical homeostasis
Child terms with annotated genes: surfactant secretion (1)
Aspect: biological process
Evidence codes: IBA biological aspect of ancestor; IEA electronic annotation

Genes annotated directly (2):
- CTSH (cathepsin H): involved in, IEA
- MBL2 (mannose binding lectin 2): involved in, IBA

Further genes annotated to more specific terms (1):
TMEM63B
